Centronuclear Myopathy
Homo sapiens, Harmonizome dataset DisGeNET Gene-Disease Associations

A myopathy characterized by abnormally located nuclei in skeletal muscle cells. The nuclei are located in the center of the cell, instead of their normal location at the periphery. (Human Disease Ontology, DOID_14717)

Link: https://www.disgenet.org/browser/0/1/0/C0175709
Set type: disease
Association: gene-disease associations curated from genetic association studies
Measurement: genetic association by data aggregation from genome-wide association and other genetic association studies

Genes (39):
ACHE ACTA1 ACTB AMPH BIN1 CALM1 CALM2 CALM3 CAMKMT CCDC78 CCNT2 CHAT CNBP DES DMPK DNM2 ECEL1 GMPPB HACD1 KLHL31 KRIT1 MIP MTM1 MTMR12 MTMR14
MTMR2 MYH7 ORAI1 PLEK RYR1 SELENON SLC2A4 SPEG STIM1 TPM2 TPM3 TTN VIM WASL
